Organism: Mus musculus
Source: CellMarker 2.0
Tissue: Subcutaneous adipose tissue
Condition: normal

Marker genes (7):
- Cd34 (CD34 antigen): experiment (PMID 33707431)
- Pdgfra (platelet derived growth factor receptor, alpha polypeptide): experiment (PMID 33707431)
- Fbn1 (fibrillin 1): experiment (PMID 33707431)
- Slc7a10 (solute carrier family 7 (cationic amino acid transporter, y+ system), member 10): reported as Asc-1; experiment (PMID 33707431)
- Cd24a (CD24a antigen): experiment (PMID 33707431)
- Dlk1 (delta like non-canonical Notch ligand 1): experiment (PMID 33707431)
- Col4a1 (collagen, type IV, alpha 1): experiment (PMID 33707431)

Cell type: Preadipocyte, Subcutaneous adipose tissue
Cell Ontology: CL:0002334
Papers: Asc-1 regulates white versus beige adipocyte fate in a subcutaneous stromal cell population. Nature communications 2021 (PMID 33707431)
